Organism: Mus musculus
Source: Mouse Genome Informatics, Mammalian Phenotype annotations of single-gene genotypes

Genes whose perturbation gives this phenotype (1):
- Bmpr1b (bone morphogenetic protein receptor, type 1B): Bmpr1b<tm1Kml>/Bmpr1b<tm1Kml> PMID:10631182

Phenotype: elbow dislocation
dislocation of the distal humerus out of the elbow joint, where the radius, ulna, and humerus meet
Identifier: MP:0030843
Synonyms: dislocated elbow; dislocated elbows
Parent terms: is a abnormal elbow joint morphology; is a joint dislocation
